Organism: Canis lupus familiaris
Source: Gene Ontology annotations
Aspect: biological process
Evidence codes: IBA biological aspect of ancestor; IEA electronic annotation

Genes annotated directly (1):
- ZFAND1 (zinc finger AN1-type containing 1): involved in, IBA; IEA

Genes annotated directly: involved in, IEA (5):
DYRK3 FAF2 KIF5B TRIM21 VCP

GO term: cytoplasmic stress granule disassembly
The disaggregation of a cytoplasmic stress granule into its constituent protein and RNA parts.
Identifier: GO:0035617
Parent terms: is a protein-RNA complex disassembly; is a organelle disassembly
